GO term: paraspeckles
Species: Gallus gallus
Database: Gene Ontology annotations
Description: Discrete subnuclear bodies in the interchromatin nucleoplasmic space, often located adjacent to nuclear specks. 10-20 paraspeckles are typically found in human cell nuclei.
Identifier: GO:0042382
Parent terms: is a nuclear ribonucleoprotein granule
Aspect: cellular component
Evidence codes: IEA electronic annotation; ISS sequence or structural similarity

Genes annotated directly (3):
- PSPC1 (paraspeckle component 1): is active in, IEA | located in, IEA
- ALKBH5 (alkB, alkylation repair homolog 5 (E. coli)): is active in, IEA
- CPSF6 (cleavage and polyadenylation specific factor 6): located in, ISS

Genes annotated directly: located in, IEA (5):
NUDT21, SFPQ, HNRNPM, NONO, BCL6
